Organism: Homo sapiens
Source: TransmiR v3, ChIP-seq

Level 1: binding at a predicted promoter (248):
hsa-mir-4726, hsa-mir-661, hsa-mir-1206, hsa-mir-5692c-2, hsa-mir-3202-2, hsa-mir-4493, hsa-mir-33b, hsa-mir-21, hsa-mir-4270, hsa-mir-193a, hsa-mir-5704, hsa-mir-27b, hsa-mir-1843, hsa-mir-8075, hsa-mir-548b, hsa-mir-658, hsa-mir-3650, hsa-mir-3679, hsa-mir-3153, hsa-mir-4522, hsa-mir-5708, hsa-mir-8055, hsa-mir-4440, hsa-mir-548f-3, hsa-mir-3648-1,
hsa-mir-4439, hsa-mir-10401, hsa-mir-6848, hsa-mir-10396b, hsa-mir-568, hsa-mir-3180-4, hsa-mir-657, hsa-mir-378i, hsa-mir-10394, hsa-mir-4520-2, hsa-mir-7976, hsa-mir-2682, hsa-mir-4794, hsa-mir-6810, hsa-mir-5004, hsa-mir-559, hsa-mir-8083, hsa-mir-1909, hsa-mir-219a-1, hsa-mir-4442, hsa-mir-1243, hsa-mir-3613, hsa-mir-26a-1, hsa-mir-338, hsa-mir-181d,
hsa-mir-1205, hsa-mir-617, hsa-mir-1296, hsa-mir-122b, hsa-mir-3677, hsa-mir-6825, hsa-mir-3678, hsa-mir-5002, hsa-mir-548h-5, hsa-mir-6762, hsa-mir-4645, hsa-mir-486-1, hsa-mir-3143, hsa-mir-943, hsa-mir-5696, hsa-mir-497, hsa-mir-4728, hsa-mir-9-3, hsa-mir-4757, hsa-mir-6731, hsa-mir-3529, hsa-mir-1284, hsa-mir-6769a, hsa-mir-10397, hsa-mir-4710,
hsa-mir-3610, hsa-mir-3188, hsa-mir-2110, hsa-mir-3921, hsa-mir-5194, hsa-mir-6859-2, hsa-mir-12124, hsa-mir-1302-10, hsa-mir-4256, hsa-mir-6073, hsa-mir-6529, hsa-mir-616, hsa-mir-7846, hsa-mir-6505, hsa-mir-6777, hsa-mir-6724-2, hsa-mir-141, hsa-mir-6089-1, hsa-mir-3064, hsa-mir-548ac, hsa-mir-3155a, hsa-mir-4425, hsa-mir-6853, hsa-mir-1179, hsa-mir-3913-1,
hsa-mir-1290, hsa-mir-3184, hsa-mir-3927, hsa-mir-3185, hsa-mir-3941, hsa-mir-4687, hsa-mir-1302-9, hsa-mir-4716, hsa-mir-12136, hsa-mir-23b, hsa-mir-1255b-2, hsa-mir-4690, hsa-mir-181c, hsa-mir-1244-1, hsa-mir-1289-1, hsa-mir-4678, hsa-mir-195, hsa-mir-3681, hsa-mir-505, hsa-mir-4785, hsa-mir-1181, hsa-mir-6769b, hsa-mir-548e, hsa-mir-483, hsa-mir-4514,
hsa-mir-6791, hsa-mir-3183, hsa-mir-564, hsa-mir-3680-2, hsa-mir-128-1, hsa-mir-16-1, hsa-mir-1972-1, hsa-mir-548t, hsa-mir-6077, hsa-mir-6724-1, hsa-mir-4672, hsa-mir-3074, hsa-mir-4641, hsa-mir-4659a, hsa-mir-4793, hsa-mir-330, hsa-mir-1260b, hsa-mir-6835, hsa-mir-3145, hsa-mir-670, hsa-mir-129-2, hsa-mir-5584, hsa-mir-6724-3, hsa-mir-196a-1, hsa-mir-604,
hsa-mir-940, hsa-mir-28, hsa-mir-938, hsa-mir-583, hsa-mir-1538, hsa-mir-12119, hsa-mir-3198-2, hsa-mir-24-1, hsa-mir-3128, hsa-mir-7-2, hsa-mir-4293, hsa-mir-4756, hsa-mir-5680, hsa-mir-12130, hsa-mir-4734, hsa-mir-1301, hsa-mir-378b, hsa-mir-4660, hsa-mir-3972, hsa-mir-6817, hsa-mir-1234, hsa-mir-3190, hsa-mir-3648-2, hsa-mir-1302-8, hsa-mir-4712,
hsa-mir-106b, hsa-mir-618, hsa-mir-10396a, hsa-mir-6083, hsa-mir-548c, hsa-mir-4751, hsa-mir-7-3, hsa-mir-4796, hsa-mir-5690, hsa-mir-6724-4, hsa-mir-197, hsa-mir-4695, hsa-mir-12114, hsa-mir-4477b, hsa-mir-942, hsa-mir-7161, hsa-mir-10393, hsa-mir-25, hsa-mir-4441, hsa-mir-6737, hsa-mir-6789, hsa-mir-153-1, hsa-mir-6132, hsa-mir-6081, hsa-mir-4680,
hsa-mir-1207, hsa-mir-1184-1, hsa-mir-7108, hsa-mir-3908, hsa-mir-492, hsa-mir-3913-2, hsa-mir-6511a-2, hsa-mir-4674, hsa-mir-548o, hsa-mir-4329, hsa-mir-6788, hsa-mir-4737, hsa-mir-548a-1, hsa-mir-6767, hsa-mir-93, hsa-mir-12115, hsa-mir-1302-3, hsa-mir-1302-2, hsa-mir-3180-2, hsa-mir-5189, hsa-mir-1305, hsa-mir-9986, hsa-mir-6842, hsa-mir-4632, hsa-mir-634,
hsa-mir-718, hsa-mir-1227, hsa-mir-5684, hsa-mir-5188, hsa-mir-921, hsa-mir-5047, hsa-mir-6889, hsa-mir-8082, hsa-mir-200c, hsa-mir-15a, hsa-mir-1302-5, hsa-mir-6818, hsa-mir-9903, hsa-mir-8078, hsa-mir-12122, hsa-mir-7978, hsa-mir-1250, hsa-mir-4754, hsa-mir-2467, hsa-mir-6770-2, hsa-mir-4505, hsa-mir-335, hsa-mir-4746

Level 2: binding at a promoter supported by high-throughput data (280):
hsa-mir-320a, hsa-mir-6070, hsa-mir-4434, hsa-mir-6832, hsa-mir-378d-2, hsa-mir-3909, hsa-mir-4709, hsa-mir-6728, hsa-mir-5682, hsa-mir-627, hsa-mir-4706, hsa-mir-593, hsa-mir-4721, hsa-mir-630, hsa-mir-4755, hsa-mir-635, hsa-mir-626, hsa-mir-4723, hsa-mir-6723, hsa-mir-4448, hsa-mir-4438, hsa-mir-4644, hsa-mir-3607, hsa-mir-1278, hsa-mir-1306,
hsa-mir-365a, hsa-mir-1253, hsa-mir-103a-2, hsa-mir-939, hsa-mir-1302-4, hsa-mir-6734, hsa-mir-3177, hsa-mir-4720, hsa-mir-6733, hsa-mir-664a, hsa-mir-1285-1, hsa-mir-562, hsa-mir-4655, hsa-mir-423, hsa-mir-6862-1, hsa-mir-548v, hsa-mir-6780a, hsa-mir-19a, hsa-mir-6859-1, hsa-mir-1322, hsa-mir-193b, hsa-mir-4515, hsa-mir-1273c, hsa-mir-648, hsa-mir-1248,
hsa-mir-3912, hsa-mir-2277, hsa-mir-4741, hsa-mir-548d-1, hsa-mir-4506, hsa-mir-7705, hsa-mir-762, hsa-mir-5006, hsa-mir-659, hsa-mir-4315-2, hsa-mir-20a, hsa-mir-7851, hsa-mir-3936, hsa-mir-1976, hsa-mir-101-2, hsa-mir-4676, hsa-mir-4449, hsa-mir-548a-3, hsa-mir-1343, hsa-mir-625, hsa-mir-6748, hsa-mir-4485, hsa-mir-6508, hsa-mir-4470, hsa-mir-761,
hsa-mir-588, hsa-mir-4317, hsa-mir-6890, hsa-mir-544b, hsa-mir-4786, hsa-mir-4504, hsa-mir-6739, hsa-mir-578, hsa-mir-6514, hsa-mir-6785, hsa-mir-4668, hsa-mir-8086, hsa-mir-6766, hsa-mir-491, hsa-mir-3115, hsa-mir-5001, hsa-mir-6759, hsa-mir-3910-2, hsa-mir-1303, hsa-mir-30b, hsa-mir-5581, hsa-mir-3651, hsa-mir-5585, hsa-let-7f-1, hsa-mir-3150a,
hsa-mir-5582, hsa-mir-4633, hsa-mir-4795, hsa-mir-4771-2, hsa-mir-1908, hsa-mir-151a, hsa-mir-6778, hsa-mir-4765, hsa-mir-3181, hsa-mir-581, hsa-mir-1539, hsa-mir-1307, hsa-mir-4639, hsa-mir-613, hsa-mir-6079, hsa-mir-4774, hsa-mir-632, hsa-mir-550a-1, hsa-mir-548aw, hsa-mir-6869, hsa-mir-4511, hsa-mir-6868, hsa-mir-6125, hsa-mir-18a, hsa-mir-146a,
hsa-mir-3142, hsa-mir-6755, hsa-mir-554, hsa-mir-4498, hsa-mir-6812, hsa-mir-2116, hsa-mir-6827, hsa-mir-590, hsa-mir-3680-1, hsa-mir-6844, hsa-mir-4744, hsa-mir-3132, hsa-mir-4742, hsa-mir-4461, hsa-mir-4647, hsa-mir-640, hsa-mir-6735, hsa-mir-2909, hsa-mir-3652, hsa-mir-6862-2, hsa-mir-1914, hsa-let-7a-1, hsa-mir-769, hsa-mir-7706, hsa-mir-6830,
hsa-mir-5000, hsa-mir-636, hsa-mir-4651, hsa-mir-3179-1, hsa-mir-4657, hsa-mir-591, hsa-mir-8077, hsa-mir-6837, hsa-mir-6849, hsa-mir-6843, hsa-mir-6859-3, hsa-mir-2278, hsa-mir-624, hsa-mir-628, hsa-mir-92a-1, hsa-mir-6511b-2, hsa-mir-586, hsa-mir-5706, hsa-mir-5094, hsa-mir-3614, hsa-mir-4451, hsa-mir-7703, hsa-mir-6780b, hsa-mir-6506, hsa-mir-4444-1,
hsa-mir-499a, hsa-mir-3163, hsa-let-7d, hsa-mir-4714, hsa-mir-6840, hsa-mir-6775, hsa-mir-4673, hsa-mir-3136, hsa-mir-3189, hsa-mir-6856, hsa-mir-548ar, hsa-mir-378j, hsa-mir-7109, hsa-mir-103a-1, hsa-mir-558, hsa-mir-579, hsa-mir-6866, hsa-mir-4782, hsa-mir-933, hsa-mir-1236, hsa-mir-6746, hsa-mir-3192, hsa-mir-6717, hsa-mir-1292, hsa-mir-3654,
hsa-mir-4527, hsa-mir-567, hsa-mir-5091, hsa-mir-3122, hsa-mir-17, hsa-mir-644a, hsa-mir-6824, hsa-mir-4459, hsa-mir-3121, hsa-mir-6874, hsa-mir-548o-2, hsa-mir-6865, hsa-mir-4480, hsa-mir-4779, hsa-mir-1291, hsa-mir-6881, hsa-mir-378g, hsa-mir-4707, hsa-let-7i, hsa-mir-30e, hsa-mir-6781, hsa-mir-147b, hsa-mir-6513, hsa-mir-340, hsa-mir-5697,
hsa-mir-3942, hsa-mir-4646, hsa-mir-3179-4, hsa-mir-3917, hsa-mir-1825, hsa-mir-6516, hsa-mir-8085, hsa-mir-3157, hsa-mir-580, hsa-mir-6816, hsa-mir-5089, hsa-mir-4730, hsa-mir-1304, hsa-mir-19b-1, hsa-mir-30c-1, hsa-mir-3646, hsa-mir-6512, hsa-mir-3130-2, hsa-mir-5088, hsa-mir-3662, hsa-mir-30d, hsa-mir-5009, hsa-mir-6741, hsa-mir-877, hsa-mir-3191,
hsa-mir-1226, hsa-mir-550a-2, hsa-mir-4642, hsa-mir-6838, hsa-mir-609, hsa-mir-6888, hsa-mir-4804, hsa-mir-553, hsa-mir-6752, hsa-mir-6877, hsa-mir-4512, hsa-mir-7110, hsa-mir-4663, hsa-mir-4727, hsa-mir-4263, hsa-mir-3939, hsa-mir-3146, hsa-mir-1204, hsa-mir-4315-1, hsa-mir-4503, hsa-mir-3193, hsa-mir-647, hsa-mir-4422, hsa-mir-5588, hsa-mir-484,
hsa-mir-7106, hsa-mir-3618, hsa-mir-7111, hsa-mir-6864, hsa-mir-4648

Transcription factor: NFKB2 (nuclear factor kappa B subunit 2)
